protein insertion into ER membrane
Bos taurus, Gene Ontology annotations

The process that results in incorporation of a protein into an endoplasmic reticulum (ER) membrane. It depends on specific topogenic sequences of amino acids that ensure that a protein acquires the proper orientation during its insertion into the ER membrane.

Identifier: GO:0045048
Synonyms: integral ER membrane protein localization; integral ER membrane protein positioning; localization of protein in ER membrane; positioning of protein in ER membrane; protein insertion into endoplasmic reticulum membrane; protein-endoplasmic reticulum insertion
Parent terms: is a protein insertion into membrane; part of endoplasmic reticulum organization; part of protein localization to organelle
Child terms with annotated genes: protein insertion into ER membrane by stop-transfer membrane-anchor sequence (11); tail-anchored membrane protein insertion into ER membrane (19); multi-pass transmembrane protein insertion into ER membrane (6)
Aspect: biological process
Evidence codes: IBA biological aspect of ancestor; IEA electronic annotation; ISS sequence or structural similarity

Genes annotated directly (9):
- TRAM1 (translocation associated membrane protein 1): involved in, ISS; IBA; IEA
- WDR83OS (WD repeat domain 83 opposite strand): involved in, IEA; ISS; IBA
- GET3 (guided entry of tail-anchored proteins factor 3, ATPase): involved in, IEA
- CCDC47 (coiled-coil domain containing 47): involved in, ISS; IEA
- ASNA1: involved in, IEA
- GET1 (guided entry of tail-anchored proteins factor 1): involved in, IEA
- GET4 (guided entry of tail-anchored proteins factor 4): involved in, IEA; ISS; IBA
- SEC61A1 (SEC61 translocon subunit alpha 1): involved in, ISS
- TRAM2 (translocation associated membrane protein 2): involved in, IBA; IEA

Further genes annotated to more specific terms (20):
A0A3Q1NMV1 BAG6 CAMLG EMC1 EMC10 EMC2 EMC3 EMC4 EMC6 EMC7 EMC8 EMC9 LOC112447392 LOC515570 MMGT1 NCLN SGTA TMCO1 TMEM147 WNK1
